# Sp3 (trans-acting transcription factor 3)

Organism: Mus musculus
Source: TFLink, small- and large-scale evidence

Targets (119):
Abcc1, Acaca, Acsbg1, Acta2, Adcy4, Aebp1, Ahr, Ahrr, Alox8, Ang2, Angpt2, Bax, Bmp2, Bsg, C1qtnf3, Ccl2, Cdh5, Cdk5r1, Cdk5r2, Cdkn1a, Cebpa, Ces2c, Col1a2, Col2a1, Col7a1,
Csf1, Cyp26a1, Dand5, Dck, Dmd, Dnm1, Dnmt1, Epas1, Fas, Fbln1, Fgl2, G6pd2, Gabra6, Gcgr, Gh, Ghr, Gpc4, Gpd2, Gpx4, Hgf, Hmga2, Ifitm5, Il10, Il6, Itga6,
Kcnn3, Klf4, Lama1, Lipe, Lmna, Lpl, Mapk1, Mertk, Met, Mgp, Mmp28, Mmp9, Mtch1, Muc5ac, Nanog, Nanos3, Nes, Nkx3-1, Nos3, Nr5a1, Nrgn, Oas1g, Oprd1, Oprm1, Pcyt1a,
Pde6b, Pdpn, Pgr, Plaat3, Plaat5, Pou5f1, Prkra, Proc, Psap, Ptdss1, Ptger2, Ptgs2, Rac2, Reck, Ren1, Rest, Rho, Riox2, Sdc1, Serpinh1, Setdb1, Six5, Slc1a3, Slc2a3, Slc9a2,
Sltm, Socs3, Sod3, Sp1, Star, Tal1, Tert, Tesc, Tfap2c, Tgm1, Tk1, Tnk1, Tspo, Tubb4b, Txlng, Ucp2, Ucp3, Vegfa, Zfp143
